GO term: spinal cord association neuron differentiation
Species: Gallus gallus
Database: Gene Ontology annotations
Description: The process in which neuroepithelial cells in the neural tube acquire specialized structural and/or functional features of association neurons. Association neurons are cells located in the dorsal portion of the spinal cord that integrate sensory input. Differentiation includes the processes involved in commitment of a cell to a specific fate.
Identifier: GO:0021527
Synonyms: spinal cord dorsal interneuron differentiation
Parent terms: is a cell differentiation in spinal cord; is a central nervous system neuron differentiation; part of dorsal spinal cord development
Aspect: biological process
Evidence codes: IEA electronic annotation; ISS sequence or structural similarity

Genes annotated directly (2):
- LHX1 (LIM homeobox 1): involved in, IEA; ISS
- LHX5 (LIM homeobox 5): involved in, IEA
